Organism: Homo sapiens
Source: Harmonizome dataset MotifMap Predicted Transcription Factor Targets (part 2 of 2)
Set type: transcription factor
Association: target gene-transcription factor associations predicted using known transcription factor binding site motifs
Measurement: association by computational motif search

Genes, continued:
SPAG8, CMTM2, ZNF830, TRPS1, AHSG, AP3B1, PHKB, RBM39, NUMA1, GOLGA1, GCNT7, MCMBP, DNAAF6, BTBD8, LRRC8B, ATXN1, MIR581, TGM6, WNT16, AKAP13, NTNG1, ELP3, ARHGAP42, TTC39A, MAP4K4,
SUPT4H1, MRC2, TCF4, EIF3J, VILL, GFOD2, TMEM151B, TTBK2, DHRS9, DDX56, PDLIM3, H1-2, UCK2, MSRA, MEX3B, TRIM16, TAS2R1, APOL3, RNF214, JAKMIP1, LAMA3, SLC13A2, ZFYVE26, VCAN, EMSY,
MET, MYPN, TRDC, XRCC4, RAPGEF6, KSR1, THBS1, TULP1, SMCHD1, MIR647, PPP1R7, PXDN, KRT36, LINC00887, LOC100130357, ABI2, DEFB118, YIF1A, ADGRF2P, CRACD, SCN7A, SLCO3A1, SCGB1D1, FAM13C, TMEM237,
LHFPL2, CCDC18, CUL7, FLVCR2, SLC7A6, PPP3CA, KLRA1P, POPDC1, GPI, SLC9B1, LOC646743, SLC25A32, SEMA4C, CNOT7, SORCS3, GCSAML, BMAL1, CEPT1, RTEL1-TNFRSF6B, LRGUK, ZC3H12D, ILKAP, SELP, QTRT2, TMEM185B,
PAMR1, EIF4E3, CHN2, MACROD2, ATRAID, HOMER2, MIR26A1, MRPS12, COQ2, PTPRS, LOC283335, PRKCE, RPL23P8, ARMCX4, TCTA, HACD3, LTBR, LINC01550, CDKN1B, INTU, TREM1, DAB2IP, ANKRD9, ARID5B, DNAAF10,
DNAJC17, EMILIN1, CELF4, CMSS1, CERT1, PCDHGB6, SDC4, RELA, HEATR5A, MIR383, RNF220, CSTA, KCNQ5-AS1, LINC00470, GAMT, CR2, CASC2, BBS9, SRPX2, RARG, COL24A1, DNMT1, CFL1, NCKAP5L, OLFML2B,
FKSG29, SETD2, SPDYA, EEF1G, DAAM2, TFPI2, DIP2A-IT1, R3HDM1, PAM, POLA2, PHB2, WBP11P1, CYP26B1, CXCR5, SMC6, TBK1, ANKRD13A, DMGDH, LHCGR, MYO3A, NAV1, FAM149A, WNT5A, TOMM40, FGF12,
PALLD, SNORD17, CDYL, TAOK1, CWC22, BZW2, B3GALT5, SYS1, MIR4733, LYPLA2, YWHAB, CCDC30, LMAN2L, RNASE6, SOX2-OT, TRA2A, CDC42BPA, RGS12, VASH1, IL20RA, RIN2, LOC339568, CYP46A1, CCNI, PEX11B,
OR10T2, EML1, RNASE13, OSER1-DT, C1S, FOXO3, LIPA, REP15, TRIM42, ZNF507, NRAS, CLPX, SEPT5-GP1BB, THEM6, KCTD4, SLC1A3, NRBP1, UIMC1, TCF12, ATL3, AGBL3, PLA2R1, MYEF2, SANBR, SLC43A3,
MED8, KRT16, COPA, NF2, TPRG1-AS2, FAM24A, BTAF1, CTNNA2, CLRN1, ZC3H13, TRPM7, IFT122, TSHR, SGCB, GSTT1, SNX11, AURKC, IGSF11-AS1, CPT2, EOGT, TEX56P, TES, S100A1, CNNM1, ABCG5,
LOC100128714, ARMH1, ZNF891, TRARG1, DCP2, SNORD127, CERS5, IFI27L2, L3MBTL4, UBN2, ITGA6, MT1M, NXPH2, ARGFX, LOC100507140, P2RY10, KLHL31, OR2T6, DQX1, ASTE1, FARSB, PIK3C2A, GPRIN3, PRKAG2, OR9A2,
DHDH, MIR3618, ARID1B, SLC5A9, ADGRG1, PTPRO, COX4I2, EIF3F, SMARCD3, MKNK1, MAP3K5, BTBD7, PART1, MIR128-2, SLC26A7, SMG9, FAM3D, MIR1976, GRIA1, MAP4, LRP1, RGS18, TRAC, CYP19A1, WDR75,
PHKA2, C16orf96, DNAH3, SELENOM, SNORD19, MIR3136, TRPV5, CBLIF, GABRR2, CFAP65, DLX6-AS1, DPYD, MAP2K6, LINC00856, KLHL3, METTL3, CCDC146, CNOT6L, LRRC8D, SSH2, SCAP, ELF3, SNORD65, FAM216B, SLC25A45,
NRG3, CHAT, SLC7A2, TEX13B, SLC68A1, MBOAT2, CDKL5, PCDHAC2, PPIP5K2, KICS2, EHBP1, PPIB, SNORD63, HSPH1, RAB34, WDR17, IL20RB, TSPAN17, MYL1, FER1L4, KLF17, MS4A12, PRSS42P, TRMO, FSCN3,
ZMIZ1-AS1, ANO4, NDUFAF6, OR2AG1, ANP32CP, FAS-AS1, CRCT1, WDR37, SCARF2, P4HA3, DIAPH3, RNY5, MYO18A, PNPO, TMEM254, POP5, LINC00333, INMT, TNFSF18, RASSF4, FZD6, EMCN, PAK3, DCAF5, VMA21,
OR52K2, MIR4319, MGC20647, UBALD2, LPAR4, GCM1, KCNB1, SLC25A27, MSMB, MKX, SMIM45, CYCSP52, CFAP54, CDC25C, NR3C1, NFIA, SWT1, TANK, SHISA6, M6PR, KRT33A, DPYSL3, TSC1, RASGRF1, PARM1,
CCL11, DNAJC7, HTATIP2, COPB1, KEAP1, MBTD1, MYO10, SERGEF, TBX20, CECR2, EPN2-IT1, TP53BP2, STRIP2, AKR1C2, SHROOM3, UGT1A6, IDO2, RNF145, DDX52, TMPRSS13, DLG1-AS1, ATP1A1, DLG2, LINC00299, MTMR14,
KLF8, SVBP, LPAR3, LOC157273, ARHGAP29, SAMD1, NMNAT3, PPIF, MIR4432, TXNIP, SFMBT2, DLG3, KLHL41, HSD17B4, HDAC9, MAF, MYH4, LINC00534, C12orf42, UBR2, DPCD, RAB10, CTLA4, KIDINS220, CDHR4,
AKAP7, RIGI, MIR3660, VPS16, RSAD2, RAB14, LINC03103, NIBAN1, TAAR2, CYP1A1, MAGI1, PRKAB2, HEY2, SNORD31, ZNF382, IMPACT, UPK3B, CCNE1, TTLL3, KU-MEL-3, OXA1L, FRRS1L, NPFFR1, LINC00838, SNORD114-16,
MAP4K3, BANCR, GSEC, CCDC32, CD1C, ACADSB, MAPK9, CNN3, VPS13B, MERTK, NEURL4, ANGPT4, GABBR1, WDR41, PLPPR1, HFM1, MAPK4, TENT4A, PDLIM2, DNAH9, SLC39A2, TNIP3, POLR2M, RXRB, IL5RA,
MAN1A2, TMEM219, NUB1, SLC29A1, FBXO9, ZNF133, SYTL1, STOX2, MRAS, HOXC6, SLC6A1-AS1, TANC2, MIR942, LMO7, LOC285847, MIR4289, DDX50, CACNA1H, CCDC85A, KCNA4, MIR4329, GORAB, TRPM6, CIT, CHD1L,
TTC36, EXOC7, SUFU, EHMT1, GTF2E1, LINC00473, ANKAR, LAMTOR1, MBTPS2, USP34, LAMP5, PRL, FBXW11, ARHGEF7, MIR140, CAPZA1, CENPE, KANK1, MIR1246, TNFAIP8, CDC20B, PIK3IP1, DROSHA, MTRF1, ALDH6A1,
EFTUD2, TGFB3, KIF13B, CCDC86, KCNH6, TTI2, BDKRB2, LGI2, PRDM1, SLC6A9, TGFBI, KCNK9, CORO7, MT1L, TJAP1, RHBDF1, RPS6KB1, FOXN3-AS2, MYH9, LOC339874, DTNBP1, SNRNP70, CASTOR3P, LAS1L, NFYB,
ALG1, MIR4260, SUOX, DNAJC13, TENM3, TBX18, ACER3, CACNA1G, HTR4, GCSAM, QARS, CRHR1, GRAP2, CHD8, MIR501, RPS16P5, NKIRAS2, SOX17, FGD2, TNFAIP6, LMBR1L, FBLIM1, SAG, ASRGL1, EFNA2,
ZFHX4, INTS11, GINS4, ME3, PGBP, TECPR2, PRR7-AS1, LAMB1, ANKRA2, SYNE1, HS3ST3A1, LHFPL3-AS1, HEXB, FRMPD1, SRGAP2, ZNF438, SOFU1, OCM, MARCHF10, ACBD6, ZNF713, IPO5, CFI, CYSLTR1, CHRNB3,
AOC2, KCTD15, ACSM3, OGA, UTP14C, CNTNAP2, KMT2E, ENGASE, ANKS1A, GRWD1, LOC728730, AP4S1, TANGO2, SLC25A35, TNFRSF18, GH1, ASCC3, FLT1, MIR26A2, CDH11, MIR4317, COQ6, PPP4R1L, LEMD1-AS1, LINC00052,
SP2, MFN1, FBL, TIAM2, BCOR, BCL3, TOX4, CFAP299, TTC8, SNX29, AGBL2, LOC285889, DGCR8, MPDZ, MIR567, NFATC3, ADRA1A, APLP2, MIR2054, TIE1, CNOT8, ADAM23, PKP4, TJP2, PIK3R1,
MAGEB17, GNGT1, ARHGAP17, EDARADD, HEATR4, TTN, MED27, LYZ, PITPNM2, EOMES, TAS2R3, GLTPD2, CEP76, TDRD3, PEX3, LIFR, AP2M1, HCAR1, IFNL2, CYP20A1, C4BPB, LENG8, MANBA, ZMYND8, TBCA,
SPTB, KCNH8, DDX11, C6orf89, ATG4C, CSF2RB, MED6, MLXIP, NCOA6, ACVRL1, MGC12916, CUX2, SENP8, SLC6A2, PHB1, CREBZF, NELFE, SPACA9, RASSF8, TTC39B, PACSIN3, SLC39A10, LINC00507, SIGLECL1, ACTN2,
N4BP2L1, SNTA1, SHOX2, KMO, RSPH14, FGFR2, NKRF, NUAK2, FAM110C, MIR2277, TTC23L, CYB561A3, ATP7B, RBM42, SLC17A6, MIR10A, SELENOI, NPHS1, ACCSL, EHD4, FAM131C, APOBEC2, PCCA-AS1, DOCK7, CHMP4C,
MIR4720, MIR3162, TRA, CLCA3P, ZNF670-ZNF695, FAF1, WDFY4, GRK6, SNORD114-14, DHPS, MTX3, CNOT10, TRPM1, OPRM1, EPSTI1, ZDHHC8, RAB22A, RCN1, LOC100507391, OCM2, HSPBAP1, NSMCE2, LINC00446, ATP4A, MTMR11,
LY86, OR13F1, KIAA1217, HIGD1C, TLCD5, OSBPL3, RAB9B, PLB1, CASP2, CCDC81, ALDH3A2, KIAA0087, HOATZ, OR2T11, DPH1, FMNL1, S100G, SLMAP, LINC02089, UST, ADCYAP1R1, MIR934, TCTN3, MIR4787, DHX34,
PPIP5K1, CNTNAP4, LIPE-AS1, SPAG17, RBX1, OR52D1, GPD1, TTLL5, FXR1, CCDC93, CHUK, RASGRF2, FLJ12825, MIR9-1HG, RNF151, NSD1, ATP6AP2, PAX4, VAT1L, PALM2AKAP2, CHCHD3, RYBP, ADCY10P1, PSD, CNTRL,
SLC27A2, NMT1, GFOD1, ITPRID2, PCED1A, PITX3, SPART, FRMPD4, DCAF17, XIRP2, SIK2, GLMN, MAP7D1, NID1, IL1RAPL1, NUDT12, USP43, FAM184B, MUC15, LOC100505782, SACK1A, GLB1L3, CTSB, LINC00320, ADGRL3,
SQOR, INTS13, TCAF2, KIAA1549, NEUROD4, PROKR1, PRDM6, DIXDC1, ECPAS, MCF2L2, SCAPER, SPINK1, ERG28, KPNA2, MICU1, ITGAV, LOC100507377, CORO2A, ABI1, UTP15, ADIPOR1, H2AC17, FLJ46066, PTCSC3, PPP1R15A,
LOC100505474, CTPS1, CD300LF, POLR2G, ERC1, NLGN1, SH3PXD2B, PASD1, KRT4, OR3A1, SEL1L3, HOXA7, LRRC42, AK9, BOC, CCNL1, C6orf47, SOCS5, LYAR, SHH, RHOJ, ADAD1, EIF3M, ADGRD1, CTNNBL1,
RYR2, GPHRA, PRPSAP1, DLEC1, HSPA12B, UBE2W, LOC100129550, RBMS1, POU2F2, P4HTM, NAV2, PDLIM1, AIG1, SMC1A, PDSS1, PPM1A, MLNR, MIR548A2, ACOD1, SPNS1, CDON, ITSN2, DHRS13, FAM217B, APMAP,
TMTC4, TNR, AGXT2, AXDND1, NEMF, PFKFB2, RPS12, PRELID2, PDE1C, NR6A1, PACRG-AS1, NT5C1A, LINC00353, AGL, ROBO4, NYAP2, MPZL2, CAPN1, ZNF365, HEATR3, IVL, SLC35B1, DLGAP1, CA8, NUMB,
SLC25A24, ATOSA, SDAD1, PPFIA4, PYCR2, FGD1, CYP26C1, IGSF8, C1orf74, IKZF3, MED25, ANK2, FRMD4B, ITGA3, SLC39A14, APBA2, MAGEB1, MAST4, FAM193B, SLC10A6, HTR3D, GRIK2, DTNA, KHDC4, PRKCZ,
CABP2, TMEM101, EIF4G3, GPR157, PSMB6, IKBKG, SLC3A2, KCTD3, SPSB4, ATP6V0CP3, IST1, RAPGEF5, TMEM38A, SET, GALNT13, MAP7, SCARNA15, ARHGEF37, SKOR2, DEFB126, MIR1265, PTPN7, PECR, KLHL29, ANKRD17,
CERCAM, MICAL2, BMP15, CHERP, OPRL1, GUCY2C, ERCC6L2, STXBP2, CNRIP1, GPM6A, DNAJC5B, PEX14, PLA1A, FAM161A, MIR548AX, SRXN1, CTXN3, SH3TC2, UQCRH, THOC2, XXYLT1-AS2, FADS2, PLGRKT, MCTP2, MIR323B,
CARMN, HACD2, SCARNA5, CALM1, ADGRB2, ZNF274, ZDHHC23, RNLS, FAM180A, CABLES1, USP3, HS1BP3, SOX2, LRATD2, SRSF4, SH2D3A, LYRM1, CTNNB1, PDGFRB, VARS2, LOC646719, PHF12, PTPA, PGM1, KTN1,
JAG1, PLPP4, F10, ERMAP, CREB5, CCP110, RHOH, MS4A8, FBXL21P, SYVN1, SPRR4, DEFB127, MIR187, LINC00698, EIF2A, DPEP2, ADGRL2, KIF20A, GJA8, CDS1, SH3BGRL, MIR557, PPP1R3A, ZNF329, PTPRE,
VPS8, MIR591, SPMAP1, LRRN4, INPP4B, PPM1K, ACSS3, UBE2U, PARP6, LOC100507346, NLGN3, GHR, SLC4A4, MIR9-2HG, ARPC1A, PPFIBP2, CMAHP, TPH2, SLC28A2, YLPM1, TPP1, MIR377, SLC1A2, ANKRD35, MIR4288,
MDN1, HCLS1, RAB39A, IFT43, TMEM200A, CASP16P, RPL10, ARHGAP10, CCDC33, KTN1-AS1, USP21, IBSP, EPS8L3, NID2, DIO3OS, KLC4, CAPRIN2, ELAVL4, IMMT, PLXNC1, TAFA3, LINC03122, ABCC1, DHX38, MIR3605,
WSCD1, FAM149B1, SERPINA6, CLIP4, AWAT2, LHFPL3, IFT74, LOC100505478, B3GALNT1, SPRR1B, BLMH, SPATS2L, KIT, OSTF1, HOXC13, NDST1, IKBKB, ITGA9, MAMLD1, HYAL6P, REN, EAF2, IER5, SLC25A44, ZBTB20,
SYNM, FZD1, PIEZO2, KIF16B, C12orf60, EEF2, COL4A2-AS1, MPIG6B, MRPS27, RALA, TCOF1, MIR329-2, SLC22A20P, C1GALT1, TRPC7, UNC119, KDM2A, SLC17A4, NUP88, JTB, ATP2C1, METTL16, RBM26, MRPS18A, PHF3,
RFESD, AK3, S100A3, RPL26L1, MIR100HG, SMARCA4, OR10K2, IRF2BP1, TLN2, ABCA13, RBBP7, PBRM1, UBL7-DT, C3P1, LCE1D, AFAP1L1, DLGAP3, LONRF3, DDR1, TCTN2, SNX7, HSD17B3, ST3GAL3, CFTR, THOC5,
GBP5, MIR548T, CYBB, THRAP3, EGLN3, ABHD16A, COL9A3, CAT, TMEM71, GPR22, CKMT2, NASP, NOP9, SCUBE2, CXCL2, LIPE, KRTAP1-5, DEFB115, POLN, DACH2, AFM, CARD14, C21orf91-OT1, BCL11B, TMEM94,
AMOT, OR8B8, UTP6, PDCD11, HYDIN, SNORA67, MOXD2P, DCAKD, POM121L12, GJA1, GPR119, JAKMIP2-AS1, MAP3K19, CD84, MUM1, TMEM232, PARP3, PDCD10, ASB17, PRDM14, IQCJ, RNF19B, SLC9A9, LIPG, NOVA1,
LDHA, DIP2B, EPB41L4A, SULT6B1, COA1, CCDC167, FREM2, CD40LG, FRMD5, EPS15L1, TMEM167A, AP2S1, DEFB116, C1orf87, SULT1E1, HPCAL1, TLK1, SHANK3, OBSCN, GNPAT, GRN, MIR623, TPRKB, IZUMO1R, DOCK5,
ODF2, GOLGB1, DMKN, MT-TA, HOXC5, ARHGAP45, ANKRD50, MTNR1A, ITPRIPL1, FAM133CP, MPRIP, NOL6, ZNF32-AS2, IFI27L1, GAB1, VPS35L, PTPN9, SNX3, ARRDC4, ALS2, PGF, SERPINF2, ABI3BP, CDHR1, ATF7IP2,
CLEC2L, KCNA3, TNRC6A, OFD1, LINC00870, JAKMIP2, AP1S2, SMYD1, ABCC3, MIR3911, CAMK1, PLXND1, SLC9A6, NAA10, CALD1, MBD6, MYH7B, PHGR1, SOAT1, GYS1, GUF1, MRPL32, TP53I3, ZNF496, TPR,
LEKR1, SCARNA20, SCML4, TMTC3, LTA, SVIL, MPL, OR10P1, SNORA11, ABRA, SLC15A2, OR1A1, KCNAB1, NUDCD1, CSAD, OMA1, ITPR3, RUNX1, RINT1, SESN3, TM6SF1, TCF15, LANCL2, CCR2, HECA,
TDRD9, SNORA70F, CC2D2B, LAPTM4A, SLCO4A1, MINK1, RFC1, BSCL2, SGK3, PPP3CC, COPS7A, BLID, APLN, EIF2AK2, CRHR2, KCNG1, DDB2, LASP1NB, USP12, CBX1, ZNF33A, RXRA, MYC, ATP10A, MIR4782,
CLEC6A, CYP2C19, HIPK1, FHL2, PGAP2, DHX9, CYYR1, FLJ31662, MID1, BDNF, ELMOD3, IGFBP7, TACR3, ZNF436, CCDC141, PAPSS2, SULT1B1, LOC100130452, PPCS, MYOG, SMC3, OTX1, SRSF11, STAMBPL1, B3GALT1,
DNAH2, HS6ST2, GNAL, JPH1, PTPRF, ATXN2, MIR4278, VIL1, CFAP20DC, MIR1244-2, KRT2, UBQLN3, NIN, SNORD94, MIR3926-1, CNGA2, PHTF2, HHLA2, NLRP9, P2RX5, MYO1H, NDUFAF7, GATA4, EDN3, LINC00954,
FAM124B, CIDEC, ERBIN, HAVCR1, SESN1, IL19, KIF9, SERPINB10, TAF6, TRIR, NPS, EREG, SCML2, SNCAIP, RABL6, SLC16A2, GNB2, RBPMS, KCNMA1, FAM177B, NTNG2, ARHGEF10L, MAU2, RSPRY1, IQCJ-SCHIP1,
MIR4436B1, TMCC2, TEX9, ANXA10, TGFBRAP1, RMP64, KCNJ10, MOS, CCAT1, GXYLT2, LOXL3, HS6ST3, TSEN54, CHRM2, FCGRT, TSPOAP1, MTAP, TMTC1, PTPRK, HEATR1, STEEP1, TM9SF4, PPARG, TEX36, CEP15,
MYH14, ATL2, MICAL3, GIMAP1-GIMAP5, COA3, HOMEZ, PCDH15, SPRR1A, THSD1, NEDD4L, NPSR1-AS1, PGAP1, SLC44A2, CCDC82, AJUBA, LOC100129617, RBM17, PCGF5, DLX4, TTC3, HERC1, GJB1, SCN11A, MIR4287, RAB3C,
DIP2C, PBX3, IL18R1, ATP2A2, ZNF695, MIR1231, HIPK3, IPO13, PDE7B, RHPN1-AS1, BORCS5, CAND1, HES7, PI16, NCOA5, STRC, ANXA7, NKX2-3, IL33R, INKA1, NPR1, TNKS, DSG3, NOC2L, STARD10,
OR2W5, WDR25, OR6X1, IDH3B, ITPRID1, ST3GAL4, RALGAPA1, TPTE2P5, AMZ2, MSH5-SAPCD1, CPLX2, SNORA59A, PTCH1, PTPRC, UFSP2, ADCY2, CDK5RAP2, SLC35G2, SCN9A, RPS26P11, NALF1, ATXN2L, TLR9, BAG1, EFR3B,
CCDC191, RBM12B-AS1, HDAC3, CSNK2A2, FRYL, SRP14, TRIM29, SCIN, SYNJ2, DUOX1, SPRYD4, PON1, RARB, HTR3B, SLU7, WASF1, BASP1, ACOT12, CEMIP2, MAP3K8, SIAH1, DENND5A, CLUL1, TMEM14EP, C5orf24,
NBEA, FAM168A, ATAD2, LINC02903, RPRD2, LOC643339, ATP6V1G1, IL13RA2, LINC00670, PTPN13, MIR346, ATP5PO, RASSF5, HNF4A, KCNJ1, SH3BGR, TNFSF4, CNTLN, CLIP2, LINC00457, FOXD1, CDK15, NTMT1, NINJ1, ARL6IP5,
GIMAP1, KRTCAP2, TMPRSS11E, GSDMA, ENTPD4, CACNA2D1, SLC25A46, ARF5, SOX5, MSL3, ZSCAN26, ECSCR, SPRED1, UGT8, KCNJ12, SNORD112, COG7, CUL4A, GBX1, LYPD3, CRTAC1, IFRD1, NNMT, LOC100506499, LYST,
ADCY6, LOC728084, PRKCG, SLC43A2, LINC00469, NLGN2, CAPN2, ZNF75A, DLL4, DSE, SASH1, COL8A2, KCTD2, MOV10L1, UBE2E3, RETNLB, GATM, PI3, RXRG, LOC100130075, GREB1, FSTL1, DYNC1I2, FIBIN, TNFRSF13C,
DDX31, GGT5, SCOC, MINDY1, TKFC, POU2F3, USP53, CDC7, BBS10, PPP2R3A, TACC1, DPY19L1, LALBA, TTF2, SEPTIN9, TRPV6, CTNNA3, THSD4, KRTAP15-1, TPM2, GPR20, CLDN10-AS1, TARBP1, SSRP1, LINC00327

Set: GR
nuclear receptor subfamily 3, group C, member 1 (glucocorticoid receptor). This gene encodes glucocorticoid receptor, which can function both as a transcription factor that binds to glucocorticoid response elements in the promoters of glucocorticoid responsive genes to activate their transcription, and as a regulator of other transcription factors. This receptor is typically found in the cytoplasm, but upon ligand binding, is transported into the nucleus. It is involved in inflammatory responses, cellular proliferation, and differentiation in target tissues. Mutations in this gene are associated with generalized glucocorticoid resistance. Alternative splicing of this gene results in transcript variants encoding either the same or different isoforms. Additional isoforms resulting from the use of alternate in-frame translation initiation sites have also been described, and shown to be functional, displaying diverse cytoplasm-to-nucleus trafficking patterns and distinct transcriptional activities (PMID:15866175). [provided by RefSeq, Feb 2011] (NCBI Entrez Gene Database, 2908)
